hsa-miR-4802-3p
Homo sapiens, Harmonizome dataset TargetScan Predicted Conserved microRNA Targets

Link: http://www.targetscan.org/cgi-bin/targetscan/vert_70/targetscan.cgi?mirg=hsa-miR-4802-3p
Set type: microRNA
Association: target gene-microRNA associations predicted using conserved miRNA seed sequences
Measurement: association by computational motif search

Genes (276):
ZDBF2, SPIN3, NDUFS4, SATB2, KLHL27, BAHD1, MAGI2, COL15A1, STUM, CDH8, TXNRD1, MNT, SLC25A16, UTP15, RYBP, KCNMA1, POU2AF1, ZNF385B, SOX2, GRIA2, SDCBP, WASF2, LAMP2, UNC5B, KLC4,
FOS, MAT2A, NREP, ANO3, NCAPH, CDH2, GATA6, ELOA, PITX1, CDC23, NMT2, KLF3, TACC1, AFF3, MEIS2, KIAA1549, NRIP1, METAP2, YPEL5, CCSAP, NABP1, TRPC1, TLK2, HOMER1, WDR82,
FGL2, USP13, SH3GLB1, CCSER1, GCA, SHISA6, POU4F1, KDM6A, CERT1, KDM3B, ANKRD34A, MLLT6, RAB11A, ROBO1, ARMC8, TIMP3, KAT6B, DSTN, TWF1, FBRS, CYP26B1, EXOSC2, ANGEL1, ARK2N, PDGFRA,
TUBA1B, ZNF24, SEPTIN6, HELZ, PRKD3, SLIT1, BEX3, LAMTOR3, RB1, NUPR2, FBN1, RASGRF1, MAP7, WDR26, COL6A1, WDR37, B3GNT5, HIPK2, RBFOX2, AP1S3, BAZ2B, MIER3, NDST3, RTF1, LCOR,
KPNA6, ASRGL1, DEDD, BMPR2, LYRM2, NT5C2, LIN28A, RBM12B, CALM2, SFMBT2, TTC28, SEC62, SLBP, EBF1, DCAF5, TECPR2, RASGEF1B, SHC3, PGGT1B, UNC119B, ULK2, PKD2, TMEM108, PPP1R8, UBE2A,
C1QL3, CDON, CAMKK2, CEP68, CREB5, TMEM40, CALD1, PCDH1, C1QTNF2, SFRP1, MAPK9, NTM, APPBP2, STXBP5, KHDRBS2, AP1S2, PNRC1, RGMB, SH3PXD2A, SAMD4A, UVRAG, LZTS1, KSR2, BDNF, PELI2,
ESYT2, RNF214, CCDC93, ZMYM2, ZSWIM6, GABRA2, CA7, SP8, RNF44, BTBD7, VEZF1, ADCY6, BDP1, CELF5, NSG2, IL1A, DENND5B, TMCC1, MYT1L, YWHAZ, TANC2, SF3B3, LYPLA2, CACNG2, PPP2R2A,
ZNF276, REST, CUX1, PDE4D, CGNL1, FGD4, SOX4, GABRA1, RAPH1, B4GALT5, TFAP2A, RAB35, KCNH8, RIMS4, TFDP2, GRIPAP1, CGGBP1, SOCS7, JADE2, LRP6, G3BP2, GNPNAT1, EML4, PTAR1, ELAVL3,
SUFU, NLN, BTRC, HLF, RASAL2, BSN, EML6, POU3F1, HPN, ELAVL2, LUC7L3, LENG8, GPC1, ANTXR1, CNBP, MPP7, SLCO3A1, SLC23A2, PPP1R12C, SCARA3, SORBS1, NXT2, PNRC2, NOVA1, TMEM106B,
AGFG1, SYNGR1, HIVEP2, RNF141, SOX11, NUFIP2, AJAP1, TSPAN3, SPOCK2, MARVELD1, CSMD1, ZNF618, PURA, GPR155, TNPO1, LSAMP, ARK2C, HCN4, EVI5, BAZ2A, CREB1, SRC, ANKRD52, PAPOLG, TOR1AIP2,
NFIB, LRATD1, BTBD3, XIAP, DCTN5, TMEM260, GNAT1, ZIC4, GSK3B, LEMD2, IQSEC1, RIMS3, MTMR3, CPEB4, TCF4, MTDH, CADM2, ZFAND5, CREBRF, ARFGEF3, TSHZ2, KCMF1, CTNND1, RUNX1T1, ZNF445,
FOXP4
